mirror movements 4
Caenorhabditis elegans, Alliance of Genome Resources disease annotations

A congenital mirror movement disorder that has material basis in heterozygous mutation in the NTN1 gene on chromosome 17p13.

Identifier: DOID:0070638
Synonyms: MRMV4
Parent terms: is a autosomal dominant disease; is a congenital mirror movement disorder; is a Dyskinesias
Evidence codes: IEA electronic annotation

Associated genes (1):
- unc-6 (Netrin unc-6): implicated via orthology, IEA based on NTN1 (Hsa)
